Organism: Homo sapiens
Source: Harmonizome dataset DisGeNET Gene-Disease Associations
Set type: disease
Association: gene-disease associations curated from genetic association studies
Measurement: genetic association by data aggregation from genome-wide association and other genetic association studies

Genes (12):
BCHE, BMP2, CCL2, CXCL8, HBEGF, NPPB, NRG1, RAC1, RARG, TLR2, TNF, TP53

Gene list: Cardiotoxicity
Link: https://www.disgenet.org/browser/0/1/0/C0876994
